Gene list: Optic Atrophy
Species: Homo sapiens
Database: Enrichr library DisGeNET
Set type: genes associated with a disease
Resource: https://www.disgenet.org

Genes (361):
GALC, BEST1, SPG7, MAD2L1BP, ISCA2, ABHD12, PRPH2, PDHX, RPIA, TMEM107, TNFSF11, CFAP418, MT-TS1, ENO2, RPE65, NOG, ARX, PDSS1, DNM1P33, KIZ, SURF1, EIF2B5, PRCD, CRX, NDUFAF2,
MFN2, TCIRG1, RAB18, ROM1, PEX14, MERTK, SLC7A14, TNFRSF11A, ERCC3, CASK, AHI1, MFF, SNX10, PDE6A, PORCN, ATAD3A, AGXT, RDH12, ERCC8, PAX6, GJC2, GUCA1B, NRL, EIF2B1, TBCE,
CISD2, DMPK, CLN3, FXN, RP9, NIPBL, RPGR, NR4A2, ARSA, IFT172, ARHGEF18, XPA, PET100, B9D1, TWNK, RAB3GAP1, EMC1, MOGS, EPG5, NDUFA9, PIGQ, MAK, PEX5, SAG, PLK4,
YME1L1, MFSD8, SMOC1, SOX5, OPA6, OPA3, CNGA1, NDUFS8, COX6B1, GNAQ, RP2, ALG13, GMPPB, TUBGCP4, IKBKG, GLRX5, MT-TK, MAG, XPC, TULP1, RPGRIP1, GJA1, MT-TH, COL4A1, NBAS,
VPS33A, PEX1, PCK1, RHO, MT-ND5, TBCD, TTC8, PRPF3, ARL2BP, KLHL7, SDHAF1, NR2F1, PEX26, ARL6, CEP290, EYS, REEP6, EIF2B2, AAAS, IMPDH1, EBP, DPYD, PRPF8, IDH3B, HGSNAT,
CA4, POMT1, POMK, TOE1, COX10, MKS1, CLRN1, MTPAP, BTD, DAG1, SUMF1, PEX11B, AGBL5, NDUFS7, COA7, SNRNP200, ZNHIT3, MECR, LARGE1, PEX19, KLC2, RGR, MT-CO3, CHD7, GLB1,
MT-TL1, RAB3GAP2, MCOLN1, SPATA7, KCTD7, SLC29A3, ERCC6, TACO1, PRPF31, IFT140, TMEM126A, RP1, EIF2B4, CACNA1F, TSC1, DPM1, MPDU1, CDHR1, CNGB1, PNPLA6, NDUFS3, WDPCP, SON, MT-ND6, PRPF4,
WFS1, DNAJC19, DKC1, ZNF408, FASTKD2, RPGRIP1L, NELFA, NALCN, SIX6, PCLO, LETM1, C19orf12, PEX13, RERE, GJB6, STAMBP, KIF1A, POMGNT2, CFAP410, PDE6B, OPA2, PROM1, PDE6G, PRKAR1A, MT-ND4L,
NMNAT1, PEX2, SLC25A46, ABCA4, ANTXR1, FGFR2, ACOX1, HSD17B10, STT3B, VPS13B, RECQL4, CC2D2A, FTL, TXN2, TUB, NDUFS4, MT-TP, SLC25A19, PMPCA, HSP90B2P, VCAN, TBC1D20, NDUFAF6, UBE3B, MT-ND1,
OPA1, RNF216, IBA57, WDR73, MT-CO1, TOPORS, NR2E3, CKAP2L, WNT3, LRAT, IFNB1, COA5, DNM1L, PANK2, COX15, MT-TF, USH2A, AMPD2, PLP1, NDUFA2, CTC1, MT-ATP6, PEX3, IMPG2, B4GAT1,
RBP3, FAM161A, CRPPA, ZNF513, ATIC, PEX12, SCO1, DDB2, PRPF6, ATXN1, ST3GAL5, POLG, NDUFS2, SEMA3E, ACO2, B3GALNT2, PCARE, PEX10, NSD2, MT-ND2, ATRX, CLCN7, FKTN, MTRFR, OSTM1,
COX20, RLBP1, SLC19A2, TMEM216, MT-TQ, POMT2, BCL2, NDUFA12, B9D2, COX14, AUH, ZNF592, ATP1A3, TCTN2, PPT1, ERCC2, L2HGDH, FLVCR1, SEMA4A, DHDDS, RXYLT1, OFD1, DPM2, ALG3, CRB1,
FH, FA2H, PEX6, MT-TS2, TFG, TMTC3, TUBGCP6, MT-TN, MT-CYB, NAGA, SDHD, NEK2, KIF1B, GLA, SIRT1, PLA2G6, EIF2B3, TNFRSF11B, NDUFA10, TIMM8A, AARS2, BCS1L, TMEM67, NARS2, FOXRED1,
ERCC4, MT-ND4, KCNC3, BBS2, PIEZO2, NT5C2, OAT, DIAPH1, ASPA, GRN, TMEM231, SCAPER, CSPP1, FKRP, NDP, UCHL1, COA8, TSFM, SDHA, RAB23, ERCC5, NUP62, POMGNT1, TSC2, CNNM4,
POGZ, SOST, PEX16, VPS11, CCDC88A, RPL24, PRPS1, SNAP29, FSCN2, CERKL, CYP7B1
